Gene list: 447 genes down-regulated by SARS-CoV-2 infection in Vero E6 cells from GSE153940
Species: Homo sapiens
Database: Enrichr library COVID-19 Related Gene Sets 2021
Study: GSE153940
Set type: gene sets from coronavirus studies: infection signatures, host interactors and screen hits
Resource: https://maayanlab.cloud/covid19/

Genes (444):
USO1, OAZ2, KIDINS220, CA12, SPCS1, ZDHHC6, SLC39A1, DPCD, MMP1, ATP1B3, YIPF4, BCKDHB, CCDC88A, RNF167, SLIT2, COMMD7, GNG11, ASAH1, PGRMC1, GLT8D1, LAPTM4B, GLG1, EPB41L3, DYNC1I2, PPM1A,
POGLUT2, ATP1A1, CNN3, LTA4H, COX17, ACOT13, TXNDC12, VAMP3, SPTLC3, F11R, FKBP9, CASP6, MKRN1, CTSB, NDUFAB1, LANCL1, RAB4A, SPP1, MORF4L2, SLC36A4, MRPL46, SCPEP1, PAPSS1, NDFIP1, BNIP3L,
HAT1, UCHL5, ALDH3A2, CLDN2, ERMP1, STOM, MRPL13, IDH1, PCMT1, IFNAR1, VPS29, GDE1, WASHC3, MSH2, ERGIC2, IVD, TIMM8B, RPA1, DARS1, ATP10D, CETN3, MSN, GABRA2, RPA3, B4GALNT2,
MFAP1, ECT2, APOBEC3C, IARS2, SPOCK3, ARCN1, CBX1, ADIPOR2, IL13RA1, TRARG1, ACADSB, NDUFA2, TMX4, GNG4, CMC4, PGRMC2, CRYAB, ARL2BP, ANP32E, DNER, ATP6AP1, LAMB1, ATP6V1C1, EFEMP1, AURKA,
GBA1, SYF2, PRKACA, JADE3, ACADM, RAB18, PSME2, STMN1, CMPK1, PTER, CD44, ICMT, CCDC25, NDUFA8, MIEN1, CDH6, CLDND1, AIFM1, RALBP1, PSMC3IP, BEX3, VAMP7, PIGT, PPIA, ACAT1,
PDZK1, MSMO1, SAE1, DPM3, PIPOX, NPC2, RRM2B, NDUFS2, LGMN, MCM3, AKR1A1, NPNT, TSPAN6, GTF3C6, CYBRD1, HNF4G, MRPS22, ANAPC5, CIRBP, TWF1, PAIP1, SLC39A6, EPCAM, TMED10, TMEM59,
RPL39L, TGFBR1, POMP, UGP2, PBLD, DLGAP5, PHYH, DPY19L1, TMED9, GGCX, IFT38, PLXDC2, TRIAP1, SMIM3, CISD2, PRPS2, COPS6, SELENOT, NRDC, SH3D19, RFC2, NFS1, THEM4, SLC39A9, WLS,
NPTN, SLC6A6, PSMB6, ASRGL1, SNAP23, NDUFA5, PSENEN, ETFA, YPEL5, NEK9, SARNP, MRS2, CALCOCO2, RBM47, CAV2, PSAP, LIX1L, MCCC2, PIGW, FMC1, DUT, CD46, TSPAN31, CAPZA2, VCP,
HIBADH, SCARB2, PIGS, TMEM35B, JPT2, SCIN, CTSL, PFDN6, AP3B1, COX16, APLP2, CLDN10, DCUN1D1, SFXN1, TSC22D1, RBM3, MSI2, DENR, BBS2, CWC15, SNX6, TCTN2, PLAAT3, SERPINI1, UBA3,
ITM2B, TP53INP1, HSD17B11, SLC3A1, PIGN, ROBO2, LAMTOR2, ADAMTS9, PSIP1, STRADB, ITFG1, TMEM185A, MAT2B, BLOC1S5, ALCAM, ZNF385B, YIPF5, FOLR1, VMA21, G3BP2, DAP, TIMP2, MRPL40, H2AZ2, CETN2,
YIPF6, LYZ, HMGN3, EFCAB14, BDH2, FAM3C, HEXB, CYB5B, PLS3, PGD, LAMP2, RNF5, CMTM6, PPP2R5D, PAIP2B, TMEM123, MCM6, GMNN, CYB561A3, NUCKS1, ACAA2, ARL1, CKAP2, NIT2, CCDC47,
WBP2, PRDX3, ARL6IP5, PJA2, DHRS1, MICOS13, COX15, MSRB2, NCSTN, OAT, AHCYL1, NCF2, GPC4, SYPL1, RBBP8, SPTSSA, TMEM106B, PSMA5, GALNT11, VPS26A, BET1, AGPS, DDOST, PRKDC, SPARC,
NDUFB2, EXOC5, FBXO32, FAM168B, TMED2, GLUL, STARD4, GLO1, UNC119B, COPA, PXMP4, ZFAND6, EPDR1, NUDT21, TFG, MICU1, TMEM205, ADH5, MPZL1, SPATS2L, MAGOH, TPI1, NDUFB5, TMOD3, DDB1,
ATP11A, TSPAN12, RBKS, NDUFA10, CLCC1, BCAP31, TPP1, PPT1, SELENOF, DYNLRB2, STT3B, GCSH, PDCD10, DSG2, AKR1C3, SRBD1, GNAI2, ATP5PF, WDR54, RBBP9, PPA2, CST3, RDH10, GANAB, ECI2,
UNC50, CTNNA1, AHCY, MMP10, OCIAD2, NDUFB8, GSTP1, CDC50A, PLPP5, SEL1L, RAB29, GHITM, GOLGB1, SRP54, MDH1, LACTB2, BCCIP, STXBP3, SNRPD2, SFXN3, GNS, RRM1, MRPL15, TOB1, CPNE3,
HSDL2, STRAP, TMEM106C, MFSD1, RCN2, FAM107B, COX5B, PLA2R1, RHOBTB1, THOC7, RBL2, TOP2B, HTATIP2, RNF128, ACO1, ZMPSTE24, PHF6, ATRAID, CAT, PDCD4, FKBP1A, PYURF, SMARCA1, SMIM14, BTG1,
MAGT1, CDH17, SERINC3, NDUFA9, EAPP, PMM2, TRIM37, SYAP1, PSMA3, ANXA5, CHMP5, MIF, EPHX1, XPR1, NDRG1, CTSA, IK, HABP2, ERP44, NTPCR, S100A3, NIPAL3, PRR13, HMGB2, GLB1,
HLTF, COX8A, CD109, IDH3B, PEX2, B4GALT4, PCCB, SLIRP, MRPL42, UBE2A, LPIN2, SEC24C, DDX18, GNG10, APOBEC3G, SCG5, KIF11, EIF2B1, PDIA6
